LINC02197
Homo sapiens, Enrichr library lncHUB lncRNA Co-Expression

Set type: genes whose expression correlates most with the named gene across public RNA-seq samples
Resource: https://amp.pharm.mssm.edu/lnchub/

Genes (100):
A1BG, A1CF, ABCC6, ABCG5, ABCG8, ACOT12, ADH1A, AFM, AGXT, AKR1D1, ALB, AMBP, ANG, APCS, APOC3, APOF, APOH, ARG1, ASGR1, ASGR2, C5, C6, C8A, C8B, C8G,
CFHR1, CFHR2, CFHR4, CPB2, CPN2, CYP2C8, DAO, F11, F12, F13B, F2, F7, F9, FETUB, FTCD, GBP7, GC, GCKR, GYS2, HABP2, HAL, HAO1, HPX, HSD17B13, HSD17B6,
INHBC, ITIH1, ITIH3, ITIH4, KLKB1, KNG1, LEAP2, LPA, LRG1, MAT1A, MIP, MST1, MTHFS, ORM2, PGLYRP2, PIPOX, PLG, PLGLB1, PLGLB2, PON1, PROC, PROZ, RBP4, RDH16, RGPD2,
SAA4, SARDH, SERPINA10, SERPINA11, SERPINA4, SERPINC1, SERPIND1, SERPINF2, SLC10A1, SLC22A1, SLC22A25, SLC22A7, SLC25A20, SLC2A2, SLC38A3, SLC38A4, SLCO1B1, SPRYD4, ST20-MTHFS, TDO2, TFR2, TLCD4, TMPRSS6, UPB1, VTN
